15475436-Table6
Homo sapiens, Harmonizome dataset GeneSigDB Published Gene Signatures

Study: PMID:15475436
Link: http://genesigdb.org/genesigdb/signaturedetail.jsp?signatureId=15475436-Table6
Set type: PubMedID
Association: gene-PubMedID associations by PubMedID of publication reporting gene signature
Measurement: association by data aggregation

Genes (34):
CAPZA2, CDK7, CLU, COL4A1, CSF1, E2F5, EIF4A2, ENG, ENO1, GSTP1, HOXC10, HOXD8, HSPB2, IGHG3, ITM2B, JAK1, MCM5, MFAP1, NET1, NTRK2, OAT, PIK3CD, PLAU, PPP1CC, PSMC6,
PSMD10, PTPN6, RECQL, RRN3, SMARCA5, TDG, TLN1, TRAF3, ZNF212
